multinuclear osteoclast differentiation
Canis lupus familiaris, Gene Ontology annotations

The process in which a relatively unspecialized monocyte acquires the specialized features of a multinuclear osteoclast. An osteoclast is a specialized phagocytic cell associated with the absorption and removal of the mineralized matrix of bone tissue.

Identifier: GO:0072674
Parent terms: is a osteoclast differentiation
Child terms with annotated genes: osteoclast fusion (3)
Aspect: biological process
Evidence codes: IBA biological aspect of ancestor; IEA electronic annotation

Genes annotated directly (2):
- OCSTAMP (osteoclast stimulatory transmembrane protein): involved in, IEA
- TNFRSF11A (TNF receptor superfamily member 11a): involved in, IBA; IEA

Further genes annotated to more specific terms (3):
TCTA, DCSTAMP, SH3PXD2A
